# folic acid:proton symporter activity

Organism: Macaca mulatta
Source: Gene Ontology annotations
Aspect: molecular function
Evidence codes: IEA electronic annotation

Enables the transfer of a solute or solutes from one side of a membrane to the other according to the reaction: folic acid(out) + H+(out) = folic acid(in) + H+(in). The main folic acid symporter is the Proton-Coupled Folate Transporter (PCFT/SLC46A1), which has similar affinity for transport of reduced folates (5-methyl THF, 5-formyl THF) and folic acid.

Genes annotated directly (1):
- SLC46A1 (solute carrier family 46 member 1): enables, IEA

Identifier: GO:0140211
Parent terms: is a folic acid transmembrane transporter activity; is a solute:proton symporter activity
